xanthine dehydrogenase activity
Mus musculus, Gene Ontology annotations

Catalysis of the reaction: xanthine + NAD+ + H2O = urate + NADH + H+.

Identifier: GO:0004854
Parent terms: is a oxidoreductase activity, acting on CH or CH2 groups, NAD or NADP as acceptor
Aspect: molecular function
Evidence codes: IBA biological aspect of ancestor; IDA direct assay; IEA electronic annotation; IMP mutant phenotype; ISO sequence orthology; ISS sequence or structural similarity

Genes annotated directly (1):
- Xdh (xanthine dehydrogenase): enables, IDA PMID:12502743; IMP PMID:12502743; IMP (part of adenosine catabolic process) PMID:12502743; IMP (part of inosine catabolic process) PMID:12502743; 26 more
